Organism: Xenopus laevis
Source: Gene Ontology annotations
Aspect: cellular component
Evidence codes: ISS sequence or structural similarity

Genes annotated directly (1):
- mtmr4.L (myotubularin related protein 4 L homeolog): is active in, ISS

GO term: early phagosome membrane
The lipid bilayer surrounding an early phagosome.
Identifier: GO:0036186
Synonyms: early phagocytic vesicle membrane
Parent terms: is a phagocytic vesicle membrane; part of early phagosome
